GO term: muscle atrophy
Species: Gallus gallus
Database: Gene Ontology annotations
Description: A process, occurring in the muscle, that is characterized by a decrease in protein content, fiber diameter, force production and fatigue resistance in response to different conditions such as starvation, aging and disuse.
Identifier: GO:0014889
Parent terms: is a muscle adaptation
Child terms with annotated genes: striated muscle atrophy (3)
Aspect: biological process
Evidence codes: IEA electronic annotation

Genes annotated directly (1):
- A0A8V0Z3J2: involved in, IEA

Further genes annotated to more specific terms (3):
- CFLAR (CASP8 and FADD like apoptosis regulator)
- GSN (gelsolin)
- MYOG (myogenin)
